Organism: Mus musculus
Source: Rat Genome Database disease ontology annotations
Evidence codes: IMP mutant phenotype; ISO sequence orthology

Genes annotated directly (5):
- Aicda (activation-induced cytidine deaminase): exacerbates, IMP PMID:16782033 | treatment, IMP PMID:25378499
- Atm (ataxia telangiectasia mutated): ameliorates, IMP PMID:15661267
- Bst2 (bone marrow stromal cell antigen 2): IMP PMID:22284121; IMP PMID:24872193 | disease progression, ISO PMID:28381565
- Cd274 (CD274 antigen): treatment, IMP PMID:24187568
- Il10 (interleukin 10): IMP PMID:11369878

Further genes annotated to more specific terms (210):
Abcb1a, Abcb1b, Abce1, Adipoq, Adrb2, Adrb3, Agtr1a, Agtr2, Alb, Alyref, Aph1b, Apoa1, Apobec3, App, Arap3, Arhgap4, Arhgap44, Arhgdia, Arhgdib, Bace1, Bag3, Bax, Bcl2, Birc2, Birc3,
C3, Ccl11, Ccl2, Ccl3, Ccl4, Ccl5, Ccr2, Ccr3, Ccr5, Cct3, Cct5, Cct7, Cd163, Cd209b, Cd209d, Cd28, Cd4, Cd40, Cd40lg, Cd68, Cd8a, Cdc42, Cdk5, Cdkn1a, Clic1,
Cops6, Cr2, Crp, Ctla4, Cx3cr1, Cxcl10, Cxcl12, Cxcl15, Cxcr1, Cyp2b10, Ddx1, Ddx3x, Dnajc7, Egf, Eif3b, Eif4a1, Eif4ebp1, Eif6, Emg1, Ephb2, Epo, Ercc2, Fas, Fcer2a, Fcgr4,
Foxp3, Gadd45a, Gc, Grpel1, Gtf3a, H2-Aa, H2-Ab1, H2-Ea, H2-Eb1, H2-M2, H2-Q1, Hdgf, Hnrnpa1, Hp, Hsp90aa1, Hsp90ab1, Hspa9, Hspb1, Hspd1, Hsph1, Ido1, Ifna1, Ifng, Igf2, Il15,
Il17d, Il18, Il1a, Il1b, Il2, Il21, Il21r, Il27, Il2ra, Il6, Ilf2, Insr, Ipo7, Irak1, Irs1, Kir3dl1, Klrk1, Kmt2e, Kpnb1, Lck, Lepr, Lmna, Lyn, Map2, Maz,
Mbl2, Mdm2, Mfn1, Mir150, Mir190b, Mki67, Mmp1a, Mmp1b, Mmp2, Mtor, Myh9, Ncr1, Ncr3-ps, Nefl, Nefm, Nfkb1, Nfkbia, Notch4, Nphs1, Npy, Nup88, Nutf2, Odc1, Ogg1, Olig2,
Oprm1, Pdcd1, Pdgfb, Pla2g2a, Plaur, Pomc, Ppia, Ppib, Prf1, Prpf8, Psma4, Psma5, Psma6, Psmb10, Psmb4, Psmc3, Psmc5, Psmd13, Psmd3, Psmd6, Psmd8, Psme1, Psme2, Psme3, Psme4,
Ptch1, Rab11b, Rab32, Ran, Ranbp1, Rhob, Rnasel, Selp, Sf3a3, Sfpq, Sigmar1, Sirt1, Slc11a1, Slc6a4, Snrpd3, Socs1, Socs3, Srf, Srsf1, Srsf9, Sting1, Taf9, Tlr3, Tnf, Tnfrsf18,
Tnfrsf1a, Tnfrsf1b, Tnfrsf8, Trem1, Trim5, U2af1, Vdr, Yy1, Zeb1, Zmpste24

Disease: Retroviridae Infections
Virus diseases caused by the RETROVIRIDAE.
Identifier: DOID:9006644
Synonyms: Retroviridae Infection; Retrovirus Infection; Retrovirus Infections
Parent terms: is a RNA Virus Infections
Child terms with annotated genes: Deltaretrovirus Infections (13); Avian Sarcoma (1); Lentivirus Infections (204); Murine Acquired Immunodeficiency Syndrome (6)
